Organism: Homo sapiens
Source: Orphanet rare diseases and associated genes

Associated genes (1):
- CCNK (cyclin K): disease-causing germline mutation(s), PMID:30122539

Disease: CCNK-related neurodevelopmental disorder-severe intellectual disability-facial dysmorphism syndrome
A rare multiple congenital anomalies/dysmorphic syndrome characterized by developmental delay, severe intellectual disability, severe speech and communication problems and distinctive dysmorphic faces (high hairline, thin eyebrows, hypertelorism, dysmorphic ears, broad nasal bridge and tip, and narrow jaw). Height is not affected. Some patients may also present autistic behaviors.
Identifier: ORPHA:600668
Parent terms: is a Multiple congenital anomalies/dysmorphic syndrome-intellectual disability; is a Genetic multiple congenital anomalies/dysmorphic syndrome-intellectual disability
